GO term: negative regulation of long-term synaptic potentiation
Species: Mus musculus
Database: Gene Ontology annotations
Description: Any process that stops, prevents or reduces the frequency, rate or extent of long-term synaptic potentiation.
Identifier: GO:1900272
Synonyms: down regulation of long-term synaptic potentiation; down-regulation of long-term synaptic potentiation; downregulation of long-term synaptic potentiation
Parent terms: is a negative regulation of biological process; is a regulation of long-term synaptic potentiation
Regulates: negatively regulates long-term synaptic potentiation
Aspect: biological process
Evidence codes: IBA biological aspect of ancestor; IDA direct assay; IEA electronic annotation; IGI genetic interaction; IMP mutant phenotype; ISO sequence orthology; NAS non-traceable author statement

Genes annotated directly (14):
- Cx3cr1 (C-X3-C motif chemokine receptor 1): involved in, ISO
- Epha4 (Eph receptor A4): involved in, IGI with ComplexPortal:CPX-1134, Abl1 (occurs in CA1 field of hippocampus) PMID:24658113
- Ppp1r9a (protein phosphatase 1, regulatory subunit 9A): involved in, ISO
- App (amyloid beta precursor protein): involved in, ISO
- Ager (advanced glycosylation end product-specific receptor): involved in, IGI with ComplexPortal:CPX-1134 (occurs in entorhinal cortex; part of response to amyloid-beta) PMID:18367618; IBA; IEA; ISO
- Fam107a (family with sequence similarity 107, member A): involved in, IMP PMID:21969592
- Tyrobp (TYRO protein tyrosine kinase binding protein): involved in, IMP (occurs in hippocampal formation; occurs in Schaffer collateral - CA1 synapse; occurs in microglial cell) PMID:15601948
- Ptn (pleiotrophin): involved in, IMP PMID:11414790; IMP PMID:12093164
- 2510002D24Rik (RIKEN cDNA 2510002D24 gene): involved in, IMP PMID:35771867
- Abl1 (Abl proto-oncogene 1, non-receptor tyrosine kinase): involved in, IGI with ComplexPortal:CPX-1134, Epha4 (occurs in CA1 field of hippocampus) PMID:24658113
- Prnp (prion protein): involved in, ISO; IEA
- Fxr1 (FMR1 autosomal homolog 1): involved in, IMP PMID:25456134
- Adora1 (adenosine A1 receptor): involved in, ISO; IEA
- Apoe (apolipoprotein E): involved in, IEA; ISO

Complexes and other annotated entities (5):
- Amyloid-beta protein 40 complex: involved in, IDA PMID:18568035
- Amyloid-beta protein 40 oligomeric complex: involved in, NAS PMID:19242475
- Amyloid-beta protein 40/42 complex: involved in, IDA PMID:18568035
- Amyloid-beta protein 40/42 oligomeric complex: involved in, NAS PMID:19242475
- Amyloid-beta protein 42 oligomeric complex: involved in, IGI with Prnp (occurs in hippocampal formation) PMID:19242475; NAS PMID:19242475
